protein heterotetramerization
Dictyostelium discoideum, Gene Ontology annotations

The formation of a protein heterotetramer, a macromolecular structure consisting of four noncovalently associated subunits, of which not all are identical.

Identifier: GO:0051290
Synonyms: protein heterotetramer assembly; protein heterotetramer biosynthesis; protein heterotetramer biosynthetic process; protein heterotetramer formation
Parent terms: is a protein tetramerization; is a protein heterooligomerization
Aspect: biological process
Evidence codes: ISS sequence or structural similarity

Genes annotated directly (1):
- DDB_G0269370 (NUDIX hydrolase family protein): involved in, ISS
